Curated Gene Ontology annotations of one organism
Evidence codes: EXP inferred from experiment; IDA direct assay; ISS sequence or structural similarity; TAS traceable author statement

alpha-L-arabinofuranosidase activity (molecular function, GO:0046556)
- Abf43 (Alpha-L-arabinofuranosidase 43): enables, EXP PMID:25432346
- XylL43A (Xylosidase/arabinosidase 43A): enables, EXP PMID:24262572
- Xyl43B (Xylosidase/arabinosidase 43B): enables, EXP PMID:24262572

catechol oxidase activity (molecular function, GO:0004097)
- M4GGR6 (Catalase): enables, IDA PMID:22370948

endo-1,4-beta-xylanase activity (molecular function, GO:0031176)
- Xyn11A (Endo-1,4-beta-xylanase 11A): enables, EXP PMID:24262572
- Xyn11B (Endo-1,4-beta-xylanase 11B): enables, EXP PMID:25629035
- XynA (Endo-1,4-beta-xylanase A): enables, EXP PMID:23306124
- XynB (Endo-1,4-beta-xylanase B): enables, EXP PMID:23306124
- XynC (Endo-1,4-beta-xylanase C): enables, EXP PMID:23306124

hydrolase activity, hydrolyzing O-glycosyl compounds (molecular function, GO:0004553)
- P83691 (Arabinogalactan endo-beta-1,4-galactanase): enables, IDA PMID:12761390

polysaccharide binding (molecular function, GO:0030247)
- P83691: enables, IDA PMID:12761390

xylan 1,4-beta-xylosidase activity (molecular function, GO:0009044)
- XylL43A: enables, EXP PMID:24262572
- Xyl43B: enables, EXP PMID:24262572

extracellular region (cellular component, GO:0005576)
- Abf43: located in, ISS
- XylL43A: located in, EXP PMID:24262572

cell wall macromolecule catabolic process (biological process, GO:0016998)
- P83691: involved in, TAS PMID:12761390

Organism: Mycothermus thermophilus
